Set: GOBP_CHROMOSOME_ATTACHMENT_TO_THE_NUCLEAR_ENVELOPE
Species: Homo sapiens
Database: MSigDB 2026.2.Hs, GO biological process
Description: chromosome attachment to the nuclear envelope
Exact source: GO:0097240

Members (8):
FBXO47, LMNA, SUN1, IFFO1, MAJIN, TERB2, XRCC4, TERB1
